GO term: positive regulation of chaperone-mediated autophagy
Species: Rattus norvegicus
Database: Gene Ontology annotations
Description: Any process that activates or increases the frequency, rate or extent of chaperone-mediated protein folding.
Identifier: GO:1904716
Synonyms: up regulation of chaperone-mediated autophagy; up-regulation of chaperone-mediated autophagy; upregulation of chaperone-mediated autophagy
Parent terms: is a positive regulation of autophagy; is a positive regulation of protein catabolic process; is a regulation of chaperone-mediated autophagy
Regulates: positively regulates chaperone-mediated autophagy
Aspect: biological process
Evidence codes: IEA electronic annotation; ISO sequence orthology

Genes annotated directly (1):
- Plk3 (polo-like kinase 3): involved in, IEA; ISO
